GO term: nucleotide catabolic process
Species: Gallus gallus
Database: Gene Ontology annotations
Description: The chemical reactions and pathways resulting in the breakdown of nucleotides, any nucleoside that is esterified with (ortho)phosphate or an oligophosphate at any hydroxyl group on the glycose moiety; may be mono-, di- or triphosphate; this definition includes cyclic-nucleotides (nucleoside cyclic phosphates).
Identifier: GO:0009166
Synonyms: nucleotide breakdown; nucleotide catabolism; nucleotide degradation
Parent terms: is a nucleotide metabolic process; is a nucleoside phosphate catabolic process
Child terms with annotated genes: purine nucleotide catabolic process (41); pyrimidine nucleotide catabolic process (13); deoxyribonucleoside triphosphate catabolic process (4); cyclic nucleotide catabolic process (2); ribonucleotide catabolic process (47); diadenosine polyphosphate catabolic process (1); pyridine nucleotide catabolic process (26)
Aspect: biological process
Evidence codes: IEA electronic annotation

Genes annotated directly (3):
- NT5E (5'-nucleotidase ecto): involved in, IEA
- UPP1 (uridine phosphorylase 1): involved in, IEA
- UPP2 (uridine phosphorylase 2): involved in, IEA

Further genes annotated to more specific terms (52):
A0A8V0XQY2, ADA, ADPGK, ALDOA, ALDOB, ALDOC, BPGM, CDA, CNP, DPYD, DUT, ENO1, ENO2, ENO3, ENO4, ENTPD4, ENTPD5, ENTPD6, ENTPD7, GAPDH, GCK, GPI, HINT1, HINTLA10, HK1,
HK2, HK3, HKDC1, HPRT1, ITPA, NT5C1A, NT5C1B, NT5C2, NT5C3A, NT5DC4, NT5M, NUDT12, NUDT15, NUDT4, PDE9A, PFKFB2, PFKL, PFKM, PFKP, PGAM1, PGK2, PKLR, SAMHD1, SARM1, TPI1,
UPB1, XDH
